TG(18:1(11Z)/20:1(11Z)/20:1(11Z))
Homo sapiens, Harmonizome dataset HMDB Metabolites of Enzymes

Link: http://www.hmdb.ca/metabolites/HMDB49305
Set type: metabolite
Association: protein-metabolite associations by manual literature curation
Measurement: association by literature curation

Genes (34):
APOA1 APOA4 APOA5 APOB APOC3 APOE CD36 CEL CES1 CETP CPT1A CPT1B CPT2 DGAT1 DGAT2 LIPA LIPC LIPE LIPF LIPG LPL MGLL MOGAT1 MOGAT2 MOGAT3
MTTP P4HB PLB1 PNLIP PNLIPRP1 PNLIPRP2 PNPLA3 PNPLA4 SLC27A1
